Organism: Mus musculus
Source: TargetScan Mouse
Method: predicted from conserved seed matches in 3' UTRs; 8mer sites are usually the strongest, then 7mer-m8 and 7mer-A1

Predicted targets whose best site is 7mer-1a (160):
Gucy2f, Phf21a, Ensa, Parp8, Acsl6, Kcnh5, Dnaaf9, Sntb1, Nrn1, Igsf10, Msx1, Agfg2, Herc2, Zcchc14, Rbm15b, Klhl29, Rab21, Mef2d, Zbtb46, Taf5l, Sf1, Taf12, Srsf7, Pdlim5, Cyp26b1,
Pten, Nlgn1, Nptx2, Pacc1, Pappa2, Hoxa10, Zbtb43, Prok2, Ndst1, Med12l, Fbxo42, Lrrc71, Rab38, Lca5, Fgf18, Rnf214, Fam222b, Nhsl1, Srebf1, Mpp2, Ikzf2, Hspa4, Edar, Rsf1, Ksr2,
Abr, Abat, Rab2a, Abce1, Dennd2d, Gpm6a, Dennd4a, Gtpbp1, Faf2, Ppp1r3f, Sp4, Cttnbp2nl, Ocrl, Pfkfb2, Ust, Hapstr1, Slit3, Wnt3, Tmem248, Smarca5, Nhlh2, Cand1, Ube2e3, Scai, Pard6b,
Zbtb20, Prdm11, Etv6, Pmpcb, Csrnp3, Hunk, Metrnl, Gmpr, Atp8b2, Ntn1, Srcin1, Rad21, Zc3h7b, Vamp2, Lpar1, Amd1, Ccnl1, Pcgf3, Crtc2, Edc3, Ahdc1, Hdhd2, Ahsa2, Wnt5a, Syne1,
Nmt1, Shoc2, Clip4, Cd47, Fosb, Ube2h, Tafa1, Pappa, Bora, Bsdc1, Prima1, Actn1, Eif4g2, Rufy2, Chrm2, Strn, Bmp3, Anln, Zdhhc5, Wnt5b, Hlf, Asb14, Mrtfa, Stk38l, Txlnb,
Tbx4, Slitrk3, Cnot2, Eif3a, Fzd8, Bhlhe40, Pmepa1, Slc6a17, Tmem108, Etv3, Actn4, Kirrel1, Eif2s2, Mmp14, Iqsec2, Brd10, Akt1, Pik3ca, Zcchc24, Dcaf6, Sp1, Arhgap23, Fgfr2, Kcnn3, Aff1,
Onecut2, Tcerg1, Slc18a2, Ndufb2, Dmxl1, Gabpb2, Zer1, Gpc6, Vwc2, Slco2a1

Predicted targets whose best site is 7mer-m8 (200):
9530068E07Rik, Acbd3, Adamts3, Adamts6, Adcy5, Agap1, Akirin1, Amfr, Ankrd40, Ap2a1, Apbb2, Arhgef26, Arid4a, Atp11a, Bcas1, Bicd2, Bmpr2, Capza1, Cask, Casr, Cd2ap, Cd83, Cdh2, Cdk14, Cdk17,
Cdk19, Clic4, Cnbp, Cnot7, Crebrf, Crtap, Cul5, Cux1, Dach1, Dennd5a, Dip2c, Dnajb5, E2f7, Ebf1, Ece1, Efna5, Efnb2, Egln1, Elmod1, Eps8l2, Esrp1, Fnip2, Foxn2, Frmd5, Fyn,
Gabrb3, Gatad2b, Gfra2, Git2, Gjc1, Gm9925, Grem2, Gria1, Grin2a, Gsk3b, Hao1, Hoxb3, Hsph1, Ino80d, Ipo5, Ireb2, Jade1, Kcnj3, Kcnk12, Kdr, Klhl3, Kmt2a, Lcor, Limk1, Lpin1,
Lrp1, Macir, Maip1, Mal2, Mbnl1, Mbnl2, Mbtd1, Meioc, Meis1, Mex3a, Mex3b, Mgat3, Mindy2, Mknk1, Mmd, Mmp16, Mob4, Msantd2, Msl2, Mtdh, Nbr1, Ncbp3, Nck2, Ncoa3, Nefm,
Nek6, Nf1, Nipa2, Nkain3, Notum, Nptx1, Nr6a1, Opa1, Osbpl11, Oxr1, Pax6, Pcdh19, Pcdha10, Pde7b, Pgrmc1, Phactr2, Pianp, Pkia, Plppr1, Plxna4, Polk, Ppargc1b, Pphln1, Ppm1a, Ppm1f,
Ppp1r12a, Ppp1r9a, Prkca, Prkg1, Ptch1, Ptpn12, Ptpn14, Qki, Rab11fip2, Rab3gap2, Rap1a, Rapgef2, Rbfox3, Rbm33, Rbms1, Rbpj, Rc3h1, Rdx, Rhoq, Rims2, Rnf125, Rnf13, Rnft1, Rora, Rsbn1,
Scn5a, Sema3a, Sephs1, Sgcb, Slc14a1, Slc25a16, Slc6a1, Slc6a11, Sltm, Smarca1, Snx16, Spag7, Spred1, St3gal3, Styx, Taf1, Tbx20, Tcf12, Tet3, Tln1, Tmem117, Tmem168, Tmem65, Tnrc6b, Trank1,
Trio, Trps1, Tubb5, Tulp4, Txndc5, Ubap1, Ube2d3, Ube2e2, Ubn2, Uchl3, Unc5d, Vcpip1, Wbp4, Yaf2, Ythdf2, Zdhhc17, Zeb1, Zfand5, Zfhx4, Zfp236, Zfp281, Zfp395, Zfp46, Zfp521, Zfpm2

Predicted targets whose best site is 8mer (211):
Glg1, Ccl22, Inhbb, Plxna2, Zfp711, Zc3h12b, Trappc8, Hcfc1, Ppp2r5c, Prox1, Srpk2, Ankrd50, Adcy1, Sp3, Grpel2, Cbx4, Pde4d, Uba3, Nup107, Nr2f2, Arid2, Sec23a, Iqsec1, Larp1, Yy2,
Gopc, Pou4f1, Prrc2c, Ranbp9, Cep350, Hes1, Kank1, Foxo1, Fezf1, Ss18l1, Rnf11, Rbsn, Trpa1, Nova1, Tle4, Afap1l2, Plat, Adgrl2, Numbl, Mettl3, Cebpb, Cdh20, Zdhhc9, Rab1a, Ythdf3,
Cpox, Bace1, Rasa2, Adam10, Arl2bp, Eya1, Tlx3, Tafa2, Cdc73, Sppl3, Klf8, Rbm27, Rap1b, Msn, Ltbp1, Fnip1, Dhx40, Sema5a, Zeb2, Emc2, Ppp2r3a, Capza2, Purg, Akap7, Pals1,
Pptc7, Drd1, Rbm26, Tra2b, Plk4, Nfia, Il1rapl1, Trim2, Adnp, Celf4, Nuak1, Pld5, Cdyl2, Golim4, Zswim6, Sox4, Reep3, Ncoa2, Ppp2r2c, Rgs7bp, Paxip1, Cebpa, Lhx5, Tbc1d9, Trp53inp1,
Unc119b, Kif20a, Sez6, Ano5, Mgat4a, Fut9, Gm12353, Klf3, Spag9, Frem1, Myo9a, Pde4b, Tcf4, Cilk1, Rnf44, Foxc1, Msi2, Dnajc6, Elmod2, Ccne2, Fgd6, Ttc33, Setd2, Sri, Dmd,
Chd7, 1110004F10Rik, Gpalpp1, Lrp1b, Rfx4, Desi1, Dyrk1a, Vegfc, Tenm1, Plppr4, Csn2, Ric1, Hgf, Zfr, Med13, Rab10, Scyl2, Pnrc1, Homer1, Mylk4, Met, St8sia2, Zhx1, Atmin, Slc30a7,
Ccdc47, Fam135a, Crk, Dst, Zfp423, Slc6a5, Gm29394, Arhgap5, Ankrd44, Plxnc1, Braf, Tnrc6a, Clstn3, Heg1, Arhgap28, Dclk1, Rai1, Dcbld1, Cobl, Gbp7, Map2, Spesp1, Ski, Ap1s3, Tmem229a,
Lrig2, Pikfyve, Sema3d, Cdk5rap2, Nog, Relch, Arhgap6, Ttbk2, Golga1, Peli1, Sox14, Zbtb38, Tjp1, Ppm1d, Rnf38, 4930453N24Rik, Setd1b, Nipbl, Cog3, Ythdf1, Fzd5, Trpv3, Foxg1, Creb1, Etv5,
Cnot6, Ep300, Tmem47, Esyt2, Aff4, Kcnj14, Klf7, Rab35, Arcn1, Mtmr12, Dr1

microRNA family: miR-369-3p
